oculocutaneous albinism type VI
Danio rerio, Alliance of Genome Resources disease annotations

An oculocutaneous albinism that has material basis in an autosomal recessive null mutation of the SLC24A5 gene on chromosome 15q21.1.

Identifier: DOID:0080614
Synonyms: OCA6; oculocutaneous albinism-6; OCULOCUTANEOUS ALBINISM TYPE 6; SLC24A5-RELATED CONDITION; SLC24A5-RELATED DISORDERS
Parent terms: is a Nonsyndromic Oculocutaneous Albinism
Evidence codes: IEA electronic annotation

Associated genes (1):
- slc24a5 (solute carrier family 24 member 5): implicated via orthology, IEA based on SLC24A5 (Hsa)
